# EKVX

Organism: Homo sapiens
Source: Harmonizome dataset BioGPS Cell Line Gene Expression Profiles
Set type: cell line
Association: gene-cell line associations by differential expression of gene across cell lines
Measurement: gene expression by microarray

Non-small cell lung adenocarcinoma cell line. (BRENDA Tissue and Enzyme Source Ontology, BTO_0004077)

High expression (654):
FGG, GLT8D2, BARX1, PF4, S100A9, H2AC11, CD14, CXCL5, ALDH3B2, KCTD14, PON3, ZFYVE9, DIRAS3, SPRR3, CYP24A1, ABCB8, FGA, TOP6BL, IVL, PPBP, TCHH, S100A8, ARNT, ECHDC2, MAGEA5P,
MAGEA8, LY6G5C, SZT2, PITPNM1, DMBT1, ERI3, AAMDC, C3, TCIRG1, ENSA, SLC39A1, PI4KB, C1orf50, SMAD2, PIP5K1A, HIPK3, PPCS, CLCF1, NDUFC2, NFYC, DGCR2, DTYMK, ZMPSTE24, CRIP1, ALG8,
ALDH3B1, SYT17, NDUFS8, RDX, PANX1, ELOVL1, PPP6R3, NDUFV1, DAPK1, SS18, ATM, CDK2AP2, RAB6A, KLHL27, ILF2, FAM168A, VPS45, S100A11, KIF4A, ZDHHC24, SF3B4, LRP5, HSPA2, PSMD4, SEPTIN2,
RBM8A, YIPF1, CIB2, FPGT, NRDC, ACAT1, C11orf24, PRUNE1, KLHL22, DNAJB2, CERS2, CUL5, CA3, ANXA13, TOP3B, P2RY2, MMP10, CP, H2AC8, FZD1, SLC7A4, FKBPL, UNC93B1, MAGEA10, MAGEA4,
ME3, HPGD, PCDHB8, SLC22A5, UPK1B, CGA, PPP1R3C, EFNA4, CTSF, SLC27A2, C2CD3, NPAT, SEC61A2, P2RY6, PON2, SLC39A9, SOCS6, SDF2L1, APH1A, FOXJ3, BANF1, PSCA, YAP1, RNPEPL1, LANCL1,
GPR37, NDC1, GPD1L, NMB, MORC4, ZC2HC1C, VPS72, COA4, NAB1, NRSN2, CTSV, CHD1L, ELF3, NDUFC1, PPM1F, GSTP1, DDX10, PGAP2, RHOD, BCL7C, PSMB4, FLRT3, S100A10, MYO1E, PEX11B,
EFNA1, ANKRD49, BCR, TFPI2, UBE2Q1, TSPYL5, PTGES, TM9SF1, JTB, ATP2A2, PPP1CA, NR3C1, H1-2, CACNA1B, ANXA4, CLN6, MYCBP, MKKS, KIF2C, KMT5B, PAFAH2, B3GALT4, HSPA1L, PDE4D, PIGZ,
VTCN1, PDE3A, OAZ3, INSL4, ABCC3, GDPD5, MMP7, MAGEA1, GAL3ST1, RNFT2, KCNK3, FGB, VTN, THBD, UPK3B, LGSN, ARHGEF17, EPB41L1, CCS, CHST3, PLEKHG3, LPGAT1, POLD3, LPCAT3, INTS3,
RNF111, ARAP1, ATP6V0B, IFNGR1, CXCL2, CLSTN3, TMEM123, MED17, IPO8, MIF, REX1BD, NFKB2, NSF, PPIL2, PC, RNF115, LDHA, POLR3C, PAAF1, DSG2, FKBP2, SLC25A44, ANP32E, PBX1, SCMH1,
PTP4A1, H2BC4, BIRC2, SLC35F2, PLPP3, BCL3, H3C8, CD46, CTPS1, DHRS7, HDLBP, PER2, FGF12, PDE8A, PMVK, YBX1, MINDY1, SSH3, GCHFR, H2BC8, MTMR12, CTAG2, CNNM2, VGLL1, H3C10,
TFF1, ATP9B, ITGB6, CDH3, AQP3, MB, HSF2BP, MTMR11, ANK1, DDX43, RAB15, PLBD1, MUC1, IFT70A, KIF20A, ULBP2, TYMP, CDH5, EPB41L4A, RAB13, ADGRB2, SRP14, H2BC9, DPY19L1, SLURP1,
HAX1, B3GNT1, PPFIA1, DNMT3A, ARSL, H2BC7, DIO3, SMOX, H2BC21, SCP2, CENPA, PIAS3, LRFN4, AP5Z1, BBS4, IL17RA, ADAR, CENPE, SLC39A8, H2BC6, CEACAM6, POLD4, SCAMP3, PRPF3, C1GALT1,
KRT81, KLF3, OIP5, FADD, DPP3, ASPM, RPS27, MAPK1, PEG10, NDUFA1, RETREG3, CDH1, RBBP5, LPCAT1, PABPC4, NUDT13, BIRC3, RNASE4, PPEF1, NR2E1, SH3TC1, BOLA1, IGSF1, SLC46A3, CTC1,
RAD51D, SLITRK5, SPINK4, LCN2, H2BC10, GABRB3, ADGRG2, ALPP, PPP1R12B, IGHMBP2, CSGALNACT1, H2BC17, PRKAA2, RMDN3, TARS2, S100A6, DDT, SPTSSA, KDELR1, GPR137, EIF2AK1, H2BC12L, GOLPH3L, TRIP11, HOXC10,
SFTPD, NUSAP1, RPS6KB2, CKS1B, TLE2, DERL2, PGK1, KDM2A, TMEM134, BIRC5, AKIRIN1, ADAM15, DLGAP5, TCIM, TPGS2, TMEM59, LRRC42, ARL6IP1, SLC22A3, H1-0, PTPA, MRTFA, MFAP1, CLPTM1, COMMD4,
SPAG5, FOXI1, OPN3, SCNM1, ALAS2, TGM2, NOL3, STAT3, DPP6, BUB1B, JADE1, PRSS23, PRSS21, RBPJL, SPG7, BMP1, STIM1, STAG3, MAN2C1, SCAPER, BANK1, BAG4, TRPM4, ADA2, GCNT3,
MMP11, ECHDC3, C4BPA, TUBBP5, DIO2, H4C8, HGSNAT, SRSF8, AKR1C3, IQCE, DDRGK1, ENPEP, CENPT, CDC20, GAPDH, H4C5, SLC10A3, SMCO4, SIK1, FOSL2, OAZ2, FLOT2, SERF2, NEK2, CLTB,
KIF23, BSCL2, HMGB3, PTEN, RPRD2, MRE11, CRYZ, CYP1B1, WDFY3, MED12, CDC25B, SEC23B, THTPA, TMEM230, STX11, ADIPOR1, PTPRA, PRCC, CATSPERB, PRTN3, SLPI, GDE1, CRY2, SYT12, RSF1,
ENOX1, PRODH, LEPR, CEP70, BZW1, WDR7, ARHGEF9, TUFT1, PDK2, CFI, FGGY, APOH, GPR39, BLNK, CNTN1, GBP2, TRIM29, CPS1, HAVCR1, MSLN, PDZK1IP1, SPPL2B, SPOCK2, NOS3, TCN1,
CRKL, ZNF24, MXRA5, COA3, TBC1D22A, PPFIBP2, CARD14, IL15, TFCP2, PSEN1, SEC11A, MPDU1, TMEM187, TCTN3, LTBP3, CDS2, PCDH7, H2BC5, AFF1, RUSC1, MAGEA3, PKP3, DENND1B, CEBPD, ZNF747,
MRPL24, GAS2L1, COX16, MRTFB, AANAT, ARHGAP28, TJP3, CALM3, MUC16, WWC3, MARCHF2, GPAA1, SCAMP4, RTF1, TP53BP1, HDGF, KCNJ10, IL4R, FAF1, WSCD2, INHA, TNS4, CAMK2A, RFX5, HSD17B11,
PDSS2, SF3B2, CABYR, IFT122, LYZL6, ANG, MRPL11, CST6, SERPINA5, TBC1D8B, SCEL, PTK2B, PARD6A, RPH3AL, BMP6, TSPAN1, GSTT2, OPLAH, KHK, TNFAIP1, COMMD3, CFD, CNNM4, HOXA4, EID1,
UBXN6, ACP2, EMC7, CELSR1, PPA2, CASK, GALNT2, TNNI3, IFITM2, CCDC87, B4GALT2, DNAJC1, CD24, DCTN5, ID3, CENPB, KLK5, ZNF271P, BFSP1, OXSM, ORC1, OSMR, MPV17, CTDP1, SH3GL1,
NEO1, APOL1, WBP1L, H2BC12, C19orf73, DMTN, MCL1, LAMB2, KCNH4, CENPI, NUDT9, ASMTL-AS1, RASSF7, PARD3, TJP1, DEPDC1, SACK1E, PDIA3, CTDSP1, MRPL9, HMMR, SNTA1, HDDC2, FBLN5, CDR2L,
EXPH5, QRSL1, SLC25A14, NAA40, ALG12, POU4F3, TCF7L1, ZFP69B, ABCG1, PEG3, TMC5, FAM110B, S100P, TTC9, CIDEB, RPS6KA6, GAREM1, DHRS2, MMP15, FBP1, TCN2, RASIP1, MYCL, MBTPS2, ZXDB,
TLR3, SIGIRR, LOC79999, TM9SF2, FOXA1, ALDOA, AIP, BCKDHA, MICAL3, USP24, BHLHE40, WDR76, PKD2, RAB27B, SLC6A7, VPS33A, PIP5K1C, GALK2, DPY19L4, EFCAB14, LMF2, LEPROT, MSRB2, BMPR1A, PPARGC1A,
H1-3, HNF1B, COQ9, PFKFB3

Low expression (1535):
HLA-DQA1 CYP27A1 PTDSS1 RPRM EIF3H NPY ZNF154 CHRNE LAP3 ATP8A2 DAAM2 GIMAP5 FBXL12 ANKRD28 NTRK3 GMDS INCENP GPR63 HRG EFR3B MECR PGPEP1 ZMYND8 MAP3K19 ANKRD27
A2M NCF4 KIAA0513 LILRB4 TNFSF18 IQCB1 EMILIN2 ADAM23 ZNF667 GRIN2C LOC730101 PLXNB3 PLEKHO1 GFRA2 RNF2 KLF12 LRRC8E METTL22 POGLUT1 CIDEC FAM120C ARID3B PPP2R2B HSPB7 YEATS2
PDPK1 ANKRD55 RPS18 NCAN GPALPP1 RPS2 COL8A1 MTMR8 HOXD1 ZNF783 SYP TMEM120B MCF2L PRSS1 ZBTB24 OR10H1 PECAM1 PLEKHM2 OR2H1 TTC21B DRICH1 PIGR GATAD2A GPR68 DDIT3
OCLM RGL1 HDAC11 NOL4 MTNR1A SH3BP2 SNAPC4 ARAP2 IL1B FADS3 LZTS1 ADRB3 KRT76 EEF1E1 C6 PRKAR1B OR7E19P DGKG XYLT1 MARK1 PCDHA3 ZNF862 LPIN2 UBE2D4 PSG9
LRCH3 LIN28A RBMS3 WDR43 ADGRL4 ZNF137P SMARCA4 MSANTD2 TRAF1 UAP1 PRDM4 TCL1A RPL15 NALF1 REXO4 EXOSC7 GEMIN8 AOC3 TGS1 USP48 RHCE FAM53C SPEN FOXJ1 DDI2
CAMTA1 FARP2 GPRASP1 KIF5C MNX1 ZNF507 PLAC1 PGS1 PHGDH DUSP7 PFDN2 ZNF701 SENP5 SCN1B MYCN WHRN ADCY2 LMTK1 MAPK8IP2 PRPF39 PPM1E CARD9 MYO9B BPNT1 UBN1
C11orf21 OR2J3 DENND2A APBA1 RBM19 LPAR3 TRGV5 MAST3 AIF1 MAFG ZNF589 GZMK MECOM RGS4 OR7A5 NXPE3 PRRG1 ADAMTS2 KATNIP BAIAP2 CBARP GNRH2 IL16 PDE1C NPFFR1
NFASC ANKMY1 LOC729164 CAMSAP1 CHRNA6 IL2RB CCDC85C SULT1B1 RNF122 CFAP69 ARC LIN37 ACR ZBTB43 SLC47A1 KIF21B AHSP PIK3R4 YRDC SGCA HSPBAP1 SLC17A7 GOLGA4 CA9 ADGRA2
PILRA LSAMP EIF3I CCL18 VPS8 NPR2 NEUROD4 PUS7L PRG3 MUC2 CCNH S100PBP CCN4 DESI2 CHAD PMPCA MLN FOXG1 KHDC1L RAB3IL1 RACK1 LUZP1 RPL24 EXTL1 EIF2S2
USP27X SH3TC2 IL7R OLIG2 FAT4 HMOX2 HUNK CALML3 C8G LRRC15 CDH13 TRHR REV1 CCDC15 MYNN DIDO1 TCAF1 CELA3B DCHS1 YJU2B ACP5 C7 PNLIPRP2 DNASE1L3 MBL1P
UBTD1 FGF16 SCN2A INPP5D SLC28A2 ITGA7 CD1B COQ8A YIPF2 ASMTL TNFRSF9 HDAC3 MED27 USP14 CELSR3 EIF4EBP1 SULT4A1 LIMK2 SCUBE3 UNC5C INTS11 MGAT5 UBE2NL FAM106A PER3
GRIA2 GABRD BSDC1 DNAI2 SIM2 ZNF124 CSDC2 CCDC181 MCTP1 MYBPC2 MMRN2 KCNAB1 RFX3 PVT1 GCNT2 ZHX3 HNRNPA3 MYCNOS CRMP1 CHRM4 PHF14 CLCN4 RIOX2 TTBK2 RAP2B
INO80D PDCL PMM2 RAB40AL BRPF1 GTF3C5 IL33R MADD EN2 AMPD1 SS18L2 BTN2A2 LTC4S FIG4 TMEM151B CLEC3B ADAMTS6 SLC4A3 CYP2C19 RNASEH2B DGCR8 DYRK2 CHRDL1 DHDDS DCAF16
NOL10 GH2 RCL1 MAP7D3 ECE2 RPL12 NOP14 HSD17B3 LCP1 CCNB1IP1 DDX51 RFXAP ELOC ABHD18 CNKSR2 LDLRAD4 TWF2 TMPRSS4 BFSP2 GPN2 IGKV1-5 TAS2R4 YARS1 LAMA1 FOXF1
RLN2 PRAMEF12 ACBD3 USP7 NSMF PRSS12 STAP1 PCDHB17P EPM2A IL12RB2 GUCY1B1 EIF3G TRIL IL36RN CASP2 CLPB SCN11A RPL35A POLR1B NTHL1 NACAD FAM131B CSRNP2 ZPR1P1 LAMA2
PKLR HPN CELP SLC6A15 IKZF5 LBP PIK3R5 TNFRSF10C POU4F1 ZFHX4 STARD5 MYH11 CMKLR1 PCGF1 DISC1 SLC22A7 SLC35E2A SHMT2 CRYGC ATP10B SPACA1 PGLYRP4 CORO1A PURG CRYAA
CYP2A6 MAP3K3 PISD CST8 CD300A CA7 TLR2 ADAP2 DUS2 H2BC14 GOLGA2 TP53 HOMER1 FLJ42627 STAG3L1 SLC2A6 GRM2 RNPS1 PEAK1 AIRE RUFY3 WHR1 SLC25A36 PITX3 ABCA11P
NUFIP1 DNAJC8 PRPH EIF3M NHERF2 SELL MAS1 CAV3 EVI2B PIK3R2 TTR MVK JCAD OSTF1 CAPN6 TRPV5 ASCL1 EFCC1 LARS1 DRC9 PRELID3A SEH1L LINC01587 MSL3 LRRC14
CAPN11 CAPN9 PPIL6 ARIH2 MEF2C FOXD3 FAM149A OR1G1 VCX2 FCN2 ARSD HIVEP1 TFDP2 GRM6 TRIM36 SH2B1 POLR2C IFFO1 NYX MPPED1 SLC14A2 DNAJA4 QRICH1 TIMM50 BTF3
PRSS2 FANCC XPOT LRP5L SH2B3 WNT8B MST1 PAPOLB RAB29 GAGE3 CD40LG IPCEF1 ZMYM5 KLHL21 RCBTB1 FAM182B FSCN2 SCUBE2 RNF39 TBX2 TDRD3 PAPPA2 DIAPH2 LDB2 CHRNA4
SLC24A2 MYCT1 CDSN APOC4 NEUROD2 PAX6 TNXB GRIN2A AFP LAPTM5 KPLCE PRF1 ZNF536 COL11A2 F2R AR KIR3DL3 MDN1 VSX1 ZMYM6 ERP44 IL7 AURKC TGM3 GK2
EVA1B MKRN2 TFAP4 MACIR ZNF562 ZNF460 CDK20 APOL3 ANKRD12 RPL7 MARS1 ENTPD1 ELN MAGEC2 APOBEC1 PRB1 ZNF345 ACVR2B CSF2RA SNED1 SNCB MKRN3 ZFP30 HOXA3 KIF3A
DMAC2L CACNB1 P2RX5 SERP1 CRHR1 SRP19 ZIC4 TMEM35A KCNK2 PITPNM3 CDHR5 POU2F2 PPP4R3B INPP5B FAM124B PCLO TRBV10-2 NADSYN1 CLDN17 PLXNC1 AMPD3 TREX1 MAU2 ELAVL2 KLF2
SLC13A3 RUBCN INSL5 ITGA4 RPGRIP1 DGUOK DSCAM FAM169A NOTCH1 MATN1 IRS4 DOC2A ASB6 HBEGF LEFTY2 F11 TRIM66 HTT RABEPK CEPT1 ECE1 ATAT1 RPL6 ENTPD3 FGF7
GTF2F2 IL1RAPL1 TSPAN9 HNRNPD GDF9 TBC1D30 WT1-AS GAN TBK1 DCSTAMP DOCK3 LINC00339 SLC35C1 SLC6A2 MAP3K13 THEMIS2 KDM4C ALPI ANP32CP MYOT SIGLEC15 LGALS14 ITGA10 GUCA1B EDIL3
PLEK TULP1 OCA2 RPL32 TSPAN7 ELK4 MS4A2 COL15A1 RPS15 C2CD2L OR2F2 KLHL7 PLEKHA4 ADGRE3 CCDC59 CHRNB4 CDHR2 SPRY4 FILIP1L PLXNA1 PCDH17 PSG5 ABCC8 ARHGEF38 EGR2
TNFAIP6 SMAD5 MTRR PCDHA9 CNGA1 LINC01558 LMTK2 LOC100127886 TSEN2 FABP4 DTNA RNASEL HSD11B1 SSTR1 CSH1 SETMAR CCL11 LGALS9 NLRP1 ELOB CSF2RB CCNL1 TRIM31 CHERP WRAP73
ANGPTL2 ZNF235 CYRIA SULT2A1 ANO2 MFSD11 FXYD7 NEB RALGPS1 DCAF4 SFRP1 MSL2 METTL2B TENM1 MFAP4 MRPS22 ANXA10 CCNG1 CORO2A MCUR1 VDR MTCL2 TAF1 GPER1 CD1D
SST STMN2 ODAD2 RASA3 CH25H PTTG2 VASH2 FRZB TMLHE GP2 ZFHX2 LRRN2 ANKRD26 GMPS SCN1A TEX10 STRN MAP2 KNG1 MPL FCGR2A FRS2 SMC5 PCNP DTX3
PTPN1 CHCHD7 ENTR1 AZGP1P1 VENTXP1 ASAP3 FBXW7 ATP11B SF3A3 TRPA1 EIF2B5 RAP1GAP GADD45A PRB4 CSH2 LOC100505650 INSM1 CABP2 SHC3 DNMT3L DIMT1 ANK2 MROH7 CHRNB3 NOL9
PPP1R2 NUBP1 BAIAP3 OPA1 FGF1 SYNDIG1 UBE2W SPAG6 MTHFR HPSE2 FAM66D CD83 CD248 KRT32 CCL21 EPB41 GREB1 FAM50B IMPA1 ADARB2 PRIM2 EPS8L3 KLK3 DOCK2 ETV2
TAOK3 APBB3 GAPVD1 EBLN2 SRSF7 KLK7 GUCA1A FXN TMEM39A KCTD5 NFAT5 GABRA2 DFFB COL11A1 ALLC TOR1A SURF2 SIRT2 KIAA0408 PLCD1 SOAT2 NOTCH4 FAIM2 CLN8 AGTPBP1
CMAHP THBS4 PBRM1 NECTIN1 GHRHR SOD3 PAGE1 ERCC8 ABCB11 CASS4 TSGA10 RPL11 ZNF350 IL5RA SET KIAA1549L MSX1 HSPA4 MAB21L1 AASS CHGA AIM2 SOX18 FGF5 UPK2
CHRD MT3 BEAN1 ADAMTS9 AGO4 MAGI2 MAST1 ZFP37 CCT8L2 SUGP2 SASH3 PCDH12 HBS1L CASP5 ZNF710 TEX14 RGS9 ROBO4 SLC35G2 RNASE3 GLYAT PSD CELF1 INHBE RAB33A
ADAM3A CEACAM21 N4BP2L1 ADAMTS5 REN KLHL18 EDA RNMT AVPR2 PTGDR2 TXNRD3 RUFY2 WDR55 ITGB8 SRPK3 KIAA0894 RASSF8 PPP4R4 CD68 BNIP1 GPR37L1 FGD2 RGN REC8 SLC7A1
CCDC70 YWHAB PTPRN2 RUNX1T1 VPS37C HPCA KIR2DL1 POU2F3 GRM1 APPL1 TXN FBXO41 CCL13 KLHL2 KRTAP2-4 GLO1 TAOK1 POLL N4BP2L2-IT2 TCEAL2 EEF2KMT SLC13A2 STAB2 GRM3 SYF2
GDPD2 MINDY3 NRG2 LEF1 CA6 SLC38A7 NPRL3 PPP6C PDLIM3 CTSG MYH7 ZIM2 MIP EGR3 BEND5 DGCR5 DNAAF8 RGS5 P2RX6 ADCYAP1 NABP1 NAA50 CYP2E1 ATP2B3 NOX4
RPL29 COLGALT1 UBE2N CTRC SLC26A10P SULF1 PZP NEURL1 TGFBRAP1 CADM4 KCNH1 UBP1 ASTN2 NUP58 NEFH HYMAI UBXN7 TEP1 SNAP91 RHAG CELA2B ZNF324 CD96 FBXW4P1 ZNF780B
KIAA0087 LY6G6C FRY IFI44L TSR3 SLC22A2 PCYT2 MCCC1 HPS4 IGHV5-78 ACP3 ZSCAN2 POMT1 EDDM3B CHI3L1 ABHD6 CYSLTR1 CD1C SNORA21 OTC OSER1 PSMB7 RHBDL1 MAGEB4 CDKL5
SERPINB10 C8ORF60 HSF2 LOC283683 CRYBA4 SNX29P2 PAH RTN1 PPT2 CACNG4 SPRYD7 CREB5 EEF1AKMT2 TRIM48 SPACA9 ZPR1 ASTE1 S1PR5 NSMAF CDADC1 NACA4P HAS2 UBE2E1 SND1 CREB3L1
TAS2R10 DES ATG10 IGHG1 ZNF614 ABITRAM UCP1 ARPP21 LAMB4 LY6H GYPC FAM110D ADSS2 PAEP TYRP1 ZNF500 NPVF DOK5 PAM16 NR1I2 POM121 TRMU SUV39H2 RBM39 GABRR1
NRCAM HTR1D ARHGAP22 INSL3 SNTG2 PHAF1 ADO OCEL1 TMEM70 NSG2 GPR22 GDAP1 ITIH1 SLC20A1 IL1A PDGFRA DPM1 C1orf54 CDH10 CALML4 GABBR1 RXRG CNGB3 RADX GNG7
HS3ST1 SGK2 BEGAIN CLSTN2 HTR3A ZEB2 PCDHGC3 CLEC4A SECISBP2 OSGIN1 EEA1 FADS2 CBFA2T2 DLX6 ANO10 RSRP1 CD52 NUP214 CCDC86 IL25 TMPRSS15 HSPB6 KRT35 PTN KCNE2
GLDC OGG1 PRKN FNBP4 TRAK1 GPR45 OSBPL11 ADI1 TLE6 CACNB2 CD93 ADGRF5 EDEM1 FAXDC2 BOP1 TAF9 PRUNE2 MUC13 RUNX2 KRT14 TBX19 SPATA7 SSX3 DIP2A SKI
HERC5 LHX3 MYL1 CASR SLC10A2 NDRG4 SLC25A46 ACSBG2 MST1L GZMA MOCS1 SYNGR4 ENPP2 CCL24 ADCYAP1R1 CALB1 POLR3G MSR1 GREM1 ADAMTS20 SH2D1A ZNF208 PCDHGA8 NPY1R CASP10
HTR7 PRDM16 GRP PDCD10 FOLR3 SIM1 RAB4B WIF1 ICAM2 LAMA4 ACSL6 EVI5 CACNA1C RUNX1-IT1 MYLIP ETNPPL ATP13A3 ZNF696 ICAM4 GPR27 THBS2 BTBD18 PKD2L1 ITCH TACR3
SCTR CHCHD3 RCVRN EFS GRIA3 PRDM1 PPARD PGLS HTRA2 CYP26A1 ATR TFB1M CD37 TBR1 COLGALT2 TRAPPC10 PLA2G2F GPR137B RAD23B PTGDS IFT57 ZNF37BP RFXANK TJAP1 PRRX1
OR7A10 ASIC2 PAX8 HTN3 DLEU2 SMG1 PLCL2 TAL1 ADH7 TMEM242 CHN2 EIF5A ROM1 SLC35E1 ARMC8 ZNF611 DCLK1 TRMO PACRG IFNG POU5F1P3 KCNN2 GK RXYLT1 ZBTB7A
PLAC4 SMYD3 SPN PROM1 RCAN3 CRELD1 STON1 TGM5 RABGAP1 FCGR1A CDK4 CCP110 LOC145678 CLUL1 DMTF1 MTRF1 ADAM22 NOL8 WNT5B UTP11 INTS6 MAN1C1 HCN2 UPB1 INHBA
UNC5B SIDT1 NPIPB3 GABBR2 RPL7A LRP4 ZNF593 CBLN1 TAF2 DPP4 CORO2B SCGB2A1 TECTA CCL8 GH1 HRK LOC100507397 SIRPG SREK1 CPED1 ETV3 SH2D2A SEC13 SHOX SLC30A4
KPNA6 PHC2 SMPX PUM3 HLA-DRA CELA2A AP3M2 ZNF721 AKAP4 CBFA2T3 FRMD4B DRP2 CDH9 MRPL3 TP53AIP1 TDRD1 PHACTR1 SIT1 BCL11B CRYGB GRM8 CSHL1 ACACB DAXX ZBTB11
NFIX TNNI3K TRPM6 DHRS9 PSORS1C1 ADGRL3 USE1 ALX3 UTS2 FKBP5 PALB2 ADCY8 SSPN AOC2 GATC PDIA5 AMPD2 KRT34 LY75 XPNPEP2 HTR2B TRA2B LOXL3 PGR ELF5
PART1 DAZAP1 PKD1 RCAN2 IGH FOXL1 COL9A2 P2RY4 FBN2 SIX2 SERTAD2 LOC155060 NLGN4X YTHDF3 SRRM2 SLC17A4 MINAR1 PLEKHF1 DOCK10 PTPRB UIMC1 ZNF365 TPPP TM6SF1 RGS7
NPPB TMEM156 IGLV6-57 MIA3 AQP7 ZNF623 SLC12A5 L3MBTL1 TRMT9B CDX4 ALAS1 GIMAP6 ATP2C2 NPAS3 ERC2 JAKMIP2 PYCR1 HMGCS2 BMP3 SNX16 MAG LOC257152 SHPK UCP3 PDE6B
C3orf36 TBC1D29P MRTO4 EVI2A SARDH RAB40C UTP6 TRPV4 CALHM2 CDKL3 ARL5A HEPH ABI3BP TAF1A CACNG3 KLK2 SNRK TAGLN3 GSTA3 NCBP2 MRPL4 EGF ROS1 PAX9 PFDN1
GPC5 CYP2C8 DLEC1 GRIK4 RAF1 FLJ20712 TMPRSS11D LINC00472 C9orf40 GABRA1 ENPP1 DVL1 CSF2 PADI4 GAD2 ID2B ZBTB16 JUN RASGRF1 ZFAND1 EDA2R IL36A GTPBP8 LMBR1L LEMD3
SCT CYP1A2 TWIST1 QTRT2 ARHGEF26 PLP1 ST8SIA3 PCDH11X KLHL24 ZNF324B SBSPON ASNSD1 APC PCK2 TNNI1 CHRNA9 FAS C1orf174 CDH22 ZNF639 DLX2 ACOT7 NTS VIL1 SYN3
TSSK2 DDX25 SHOX2 OR2F1 MRPL19 PDCD6IP GSDMB NLGN1 CDH6 RPL36 ATG3 CLDN5 AEN DSC3 VPS37A PAXBP1 SOX14 NPAS1 TNFSF15 ZNF407 ZNF587 PI15 RGS3 PMAIP1 PCDHGA9
IARS1 ZNF423 LRP8 MAP9 ADRA1B PKNOX2 TENM4 NANS DGKI PP14571 GYPE CDKN2D NKTR PRM2 LRRC37BP1 KIAA0040 PAPOLG NEUROG1 XCL1 CYP3A5 STUB1 KIAA1661 DAPP1 TDO2 IL18BP
SNAPC3 SLC12A1 GZMB PDHA2 TPTE TNIP2 RAD51B STUM NAP1L3 BRINP2 MAGEB1 SLA PEX6 ST6GAL1 MYF6 CCNA1 AMBN LY9 PRAMEF11 AFF3 ZFPM2 TNFRSF25 HTR1E CYP2B6 CTNNA3
ITGA8 PAK1IP1 RPL31 NAV3 ZNF804A PSTPIP2 NUDC TNN CLEC5A ARHGAP6 CHST2 ABCA6 NMD3 HECTD4 RGR KCNK1 ROBO3 NOS1AP ZSCAN5A CRYBB1 PLA2G4C PROX1 FMO6P ZBTB18 SLC16A10
POPDC2 GART PYY TYROBP PIP5K1B U2SURP ATXN8OS NR0B1 FNDC3A CRTAM
